tRNA-intron lyase activity
Mus musculus, Gene Ontology annotations

Catalysis of the reaction: pretRNA = a 3'-half-tRNA molecule with a 5'-OH end + a 5'-half-tRNA molecule with a 2',3'-cyclic phosphate end + an intron with a 2',3'-cyclic phosphate and a 5'-hydroxyl terminus.

Identifier: GO:0000213
Synonyms: tRNA-intron endonuclease activity; tRNA-intron endoribonuclease activity
Parent terms: is a RNA endonuclease activity; is a tRNA-specific ribonuclease activity; is a phosphorus-oxygen lyase activity
Aspect: molecular function
Evidence codes: IBA biological aspect of ancestor; IEA electronic annotation

Genes annotated directly (2):
- Tsen2 (tRNA splicing endonuclease subunit 2): enables, IEA; IBA
- Tsen34 (tRNA splicing endonuclease subunit 34): contributes to, IBA | enables, IEA
